Organism: Homo sapiens
Source: Enrichr library Elsevier Pathway Collection
Set type: genes taking part in a curated pathway
Resource: http://www.transgene.ru/disease-pathways/

Genes (21):
BMP15, BMP6, BMPR1A, BMPR1B, BMPR2, GATA4, GDF9, HAS2, HSPG2, INHA, PTGS2, PTX3, SMAD1, SMAD2, SMAD3, SMAD4, SMAD5, SMAD9, TGFBR1, TNFAIP6, VCAN

Set: BMP Signaling Impairment in Granulosa Cell in POF
